microRNA set: Haus2
Species: Mus musculus
Database: miEAA, miRTarBase mature

microRNAs (32):
- mmu-miR-129-1-3p
- mmu-miR-129-2-3p
- mmu-miR-136-5p
- mmu-miR-188-3p
- mmu-miR-1958
- mmu-miR-1971
- mmu-miR-1981-5p
- mmu-miR-1b-5p
- mmu-miR-297a-5p
- mmu-miR-297b-3p
- mmu-miR-3057-3p
- mmu-miR-3064-5p
- mmu-miR-3085-3p
- mmu-miR-3110-5p
- mmu-miR-329-3p
- mmu-miR-362-3p
- mmu-miR-3963
- mmu-miR-466a-3p
- mmu-miR-466b-3p
- mmu-miR-466c-3p
- mmu-miR-466d-3p
- mmu-miR-466e-3p
- mmu-miR-466f-3p
- mmu-miR-466i-3p
- mmu-miR-466m-3p
- mmu-miR-466o-3p
- mmu-miR-466p-3p
- mmu-miR-467g
- mmu-miR-5125
- mmu-miR-592-5p
- mmu-miR-669n
- mmu-miR-759
